Organism: Sus scrofa
Source: Gene Ontology annotations
Aspect: biological process
Evidence codes: IBA biological aspect of ancestor; IEA electronic annotation; ISS sequence or structural similarity

Genes annotated directly (3):
- RAB3A (RAB3A, member RAS oncogene family): involved in, ISS
- VPS54 (VPS54 subunit of GARP complex): involved in, IEA
- CHRNB1 (cholinergic receptor nicotinic beta 1 subunit): involved in, IEA

Genes annotated directly: involved in, IBA (10):
CHAT, CHRNA1, CHRNA2, CHRNA3, CHRNA4, CHRNA5, CHRNA6, CHRNB3, FCHSD1, FCHSD2

GO term: neuromuscular synaptic transmission
The process of synaptic transmission from a neuron to a muscle, across a synapse.
Identifier: GO:0007274
Parent terms: is a chemical synaptic transmission
Child terms with annotated genes: synaptic transmission involved in micturition (1)
